Gene class: Peptide transport
Species: Homo sapiens
Database: Human Protein Atlas

Genes (8):
SLC15A1 SLC15A4 TAP2 SLC15A3 ABCB9 TAP1 SLC15A2 SLC15A5
